# positive regulation of adherens junction organization

Organism: Bos taurus
Source: Gene Ontology annotations
Aspect: biological process
Evidence codes: IEA electronic annotation

Any process that activates or increases the frequency, rate or extent of adherens junction organization.

Genes annotated directly (1):
- PTPN23 (protein tyrosine phosphatase non-receptor type 23): involved in, IEA

Identifier: GO:1903393
Synonyms: positive regulation of adherens junction assembly and maintenance; positive regulation of adherens junction organisation; up regulation of adherens junction assembly and maintenance; up regulation of adherens junction organisation; up regulation of adherens junction organization; up-regulation of adherens junction assembly and maintenance
Parent terms: is a positive regulation of cellular component organization; is a regulation of adherens junction organization
Regulates: positively regulates adherens junction organization
